NEIL2
Homo sapiens, miEAA, miRTarBase mature

microRNAs (2):
hsa-miR-3160-5p, hsa-miR-193b-3p
